# serine-tRNA ligase activity

Organism: Candida tropicalis MYA-3404
Source: Gene Ontology annotations
Aspect: molecular function
Evidence codes: IEA electronic annotation

Catalysis of the reaction: ATP + L-serine + tRNA(Ser) = AMP + diphosphate + L-seryl-tRNA(Ser). Also catalyzes the formation of L-seryl-tRNA(Sec) from tRNA(Sec), the special tRNA for selenocysteine.

Genes annotated directly (2):
- CTRG_03001 (putative serine--tRNA ligase): enables, IEA
- SES1 (serine--tRNA ligase): enables, IEA

Identifier: GO:0004828
Synonyms: seryl-tRNA synthetase activity
Parent terms: is a aminoacyl-tRNA ligase activity
